Set: prkcb
Species: Homo sapiens
Database: Harmonizome dataset GeneRIF Biological Term Annotations
Description: protein kinase C, beta. Protein kinase C (PKC) is a family of serine- and threonine-specific protein kinases that can be activated by calcium and second messenger diacylglycerol. PKC family members phosphorylate a wide variety of protein targets and are known to be involved in diverse cellular signaling pathways. PKC family members also serve as major receptors for phorbol esters, a class of tumor promoters. Each member of the PKC family has a specific expression profile and is believed to play a distinct role in cells. The protein encoded by this gene is one of the PKC family members. This protein kinase has been reported to be involved in many different cellular functions, such as B cell activation, apoptosis induction, endothelial cell proliferation, and intestinal sugar absorption. Studies in mice also suggest that this kinase may also regulate neuronal functions and correlate fear-induced conflict behavior after stress. Alternatively spliced transcript variants encoding distinct isoforms have been reported. [provided by RefSeq, Jul 2008] (NCBI Entrez Gene Database, 5579)
Set type: biological term
Association: gene-biological term associations from literature-supported statements describing functions of genes
Measurement: association by literature curation

Genes (6):
- CD40LG (CD40 ligand)
- PROX1 (prospero homeobox 1)
- EWSR1 (EWS RNA binding protein 1)
- STAT3 (signal transducer and activator of transcription 3)
- PRKCB (protein kinase C beta)
- FLI1 (Fli-1 proto-oncogene, ETS transcription factor)
